Organism: Rattus norvegicus
Source: Rat Genome Database disease ontology annotations
Further genes annotated only to more specific terms: 3926
Evidence codes: IEP expression pattern; ISO sequence orthology; ISS sequence or structural similarity

Genes annotated directly (22):
- Fgf2 (fibroblast growth factor 2): ISO PMID:17066631
- Bmp2: ISO from CTD PMID:22023753
- Lepr (leptin receptor): ISO from CTD PMID:28130181
- Jag1 (jagged canonical Notch ligand 1): ISO from CTD PMID:9207788
- Cdkn2a (cyclin-dependent kinase inhibitor 2A): ISO from CTD PMID:30259626
- Npr3 (natriuretic peptide receptor 3): ISS from MouseDO
- Aldh7a1 (aldehyde dehydrogenase 7 family, member A1): ISO from CTD PMID:25004007
- Pon1 (paraoxonase 1): ISO PMID:25322877
- Ltbp3 (latent transforming growth factor beta binding protein 3): ISO from CTD PMID:19344874
- Ptk2b (protein tyrosine kinase 2 beta): ISO from CTD PMID:29428397
- Ephx1 (epoxide hydrolase 1): ISO PMID:19657367
- Tnfsf11 (TNF superfamily member 11): ISO from ClinVar PMID:25741868
- Esr1 (estrogen receptor 1): ISO from CTD PMID:28505433
- Ccn2 (cellular communication network factor 2): IEP PMID:10679821
- Src (SRC proto-oncogene, non-receptor tyrosine kinase): ISO from ClinVar PMID:25741868
- Tgfbr2 (transforming growth factor, beta receptor 2): ISO from CTD PMID:20358619
- Clcn7 (Cl-/H+ antiporter 7): ISO from ClinVar PMID:11741829
- Slc39a13 (solute carrier family 39 member 13): ISO from CTD PMID:22228435
- Mmp2 (matrix metallopeptidase 2): ISO from CTD PMID:17440987
- Ahr (aryl hydrocarbon receptor): ISO from CTD PMID:36093370
- Trpv4 (transient receptor potential cation channel, subfamily V, member 4): ISO from CTD PMID:21964574
- Lrp5 (LDL receptor related protein 5): ISO from ClinVar PMID:11719191

Disease: bone disease
A connective tissue disease that affects the structure or development of bone or causes an impairment of normal bone function.
Identifier: DOID:0080001
Synonyms: bone diseases; DISORDER OF BONE; skeletal disease; skeletal disorder
Parent terms: is a musculoskeletal system disease; is a connective tissue disease
Child terms with annotated genes: proximal symphalangism (2); bone benign neoplasm (43); spinal disease (2185); neurodevelopmental disorder with hypotonia, language delay, and skeletal defects with or without seizures (2); arterial tortuosity-bone fragility syndrome (1); bone remodeling disease (305); bone development disease (1495); ischemic bone disease (36); bone structure disease (392); bone resorption disease (203); Catel Manzke syndrome (2); geroderma osteodysplasticum (1); paracoccidioidomycosis (13); primary hypertrophic osteoarthropathy (2); cystic echinococcosis (6); bone inflammation disease (1320); arthropathy (1308); Immunoskeletal Dysplasia with Neurodevelopmental Abnormalities (1); NEURODEVELOPMENTAL DISORDER WITH DYSMORPHIC FACIES AND SKELETAL AND BRAIN ABNORMALITIES (1); Bone Malalignment (23); Metabolic Bone Diseases (256); Myoectodermal Gonadal Dysgenesis Syndrome (2); Joint Dislocations (56); Coxa Valga (17); Osteootohepatoenteric Syndrome (1); Bone Neoplasms (1876); Genu Varum (12); Coxa Magna (1); Hamamy Syndrome (1); Infectious Bone Diseases (60); Endocrine Bone Diseases (97); Genu Valgum (38); Bone Cysts (15); visceral leishmaniasis (34); orbital disease (158)
